Pathway: ErbB2 ErbB3 signaling events
Species: Rattus norvegicus
Database: NCI-Nature Pathway Interaction Database, Enrichment Map gene sets
Note: members projected from human orthologs

Genes (38):
Akt1, Bad, Chrna1, Chrne, Erbb2, Erbb3, Fos, Grb2, Hras, Jak2, Jun, Kras, Map2k1, Map2k2, Mapk1, Mapk10, Mapk3, Mapk8, Mapk9, Mtor, Nf2, Nfatc4, Nras, Nrg1, Nrg2,
Pik3cb, Pik3r1, Ppp3cb, Prkaca, Ptpn11, Rac1, Raf1, Rnf41, Shc1, Sos1, Src, Stat3, Usp8
